Organism: Homo sapiens
Source: Harmonizome dataset CTD Gene-Chemical Interactions
Set type: chemical
Association: gene-chemical associations by manual literature curation
Measurement: association by literature curation

Genes (17):
BMPR2, C3, CACNA1E, CASP1, CFTR, CPE, CXCR2, FCER2, IL1RN, LEP, NLRP3, NOS2, NR1I2, PYCARD, TNF, TNFRSF1A, TRPC3

Gene list: Methacholine Chloride
A quaternary ammonium salt that has formula C8H18NO2.Cl. (Chemical Entities of Biological Interest Ontology, CHEBI_50142)
Link: http://ctdbase.org/detail.go?type=chem&acc=D016210
